Organism: Homo sapiens
Source: ChEA3 tissue library, colon
Content: genes co-expressed with the factor in samples of this tissue

Co-expressed genes (300):
LL22NC03-24A12.9, WSCD2, CEL, LCN15, XXBAC-B444P24.10, UNC93A, SEZ6L2, HILPDA, INS, AC104131.1, SOAT2, PRSS3P2, SERPINA4, CAPN14, PFKFB4, NPPB, SLC26A9, FAHD2P1, RP11-568A7.1, SRY, CLIC6, NPC1L1, TBL1Y, KCNK16, PGBD5,
PCDHA14, NNAT, FAM13A, GDF15, AC007325.2, NR0B2, ALDOA, CELP, GATA5, REC8, ENO2, PCDHA12, RPL3P2, PRSS44P, PPFIA4, PPP1R2P4, ERP27, OR52B4, HOXB1, LIN28B, MYOM3, IGFBP2, ZNF395, SLCO4C1, PRODH,
FKBP9P1, UBE2HP1, PRSS22, ERICH4, SYNPR, RP13-1032I1.10, PLAGL2, PRSS1, HNF1A, IL36G, RNF186, RAX, GDPD5, IGSF3, CUL7, TMCC1, FBN3, NDRG1, CFC1B, TCTN3, RP4-560B9.4, CDK18, CLTRN, VTCN1, BHLHE40,
PLCXD1, INHA, GOLT1A, BNIP3, SLC6A8, CYP2W1, NEUROG3, ALPK3, CA9, PCDHA7, LAMB3, FBXO2, CPE, RHCG, HPN, SST, TRABD2B, ARID3A, RP4-539M6.19, CTC-360G5.8, MAGED4B, PSPHP1, CFC1, SLC2A1, FGF11,
C1QL2, GPI, GLTPD2, RP11-544M22.13, OBSCN, SLC17A1, QPRT, RP11-275A14.1, PCDHB5, C17orf78, SALL4, WDR45B, PLIN2, PCDHB2, MMP7, REEP6, TM9SF4, HEBP1, CSAG2, EFNA1, BPIFB1, DDIT4, MEIS3P2, CLDN18, PDE10A,
TMEM163, SEMA4B, MYBPHL, MTND5P10, IGF2BP1, BNIP3P20, PLA2G12B, KRTAP21-3, CLDN2, EPHX3, GCNT1, NMB, PCSK9, PALM3, CTD-3187F8.6, PNCK, TRIM71, NYX, FADS2, LEMD1, AC104534.3, RP11-671M22.4, KRT8P36, CERS4, LRP1,
AC012501.3, VAV2, MLXIPL, DHCR7, PDX1, BNIP3P1, GAPDH, NIPSNAP1, CLDN6, CYP2C19, PRDM16, GUSB, LAMC2, ARID3B, PRKCSH, FOXP4, CTD-2207O23.10, WLS, CXCL5, ANKRD37, TBC1D3D, RP5-1187M17.10, BAZ2A, PNPLA3, RP11-536P16.4,
LETMD1, SSXP10, P4HA1, PRKCG, MLEC, INSIG2, FKBP10, C1orf116, TPI1, MAGED1, TMPRSS13, DNALI1, AMELY, PFKFB3, MGAT3, MAGED4, TUSC3, DRD1, GRIA2, ARHGAP42P2, ARSFP1, FAM3B, ZMYM3, GSTA11P, P4HA2,
PCP4L1, KDM3A, BMS1P10, ALDH18A1, TMEM94, SLC2A14, CDC42EP2, POFUT2, PKLR, MSI1, HSP90B1, MYRF, KRTAP5-10, TGIF2-RAB5IF, SNRPN, OBSL1, RP11-359E7.3, GALC, MELTF, CEACAM18, NCK2, ALDOC, IHH, RPL41, RP11-350D17.3,
GANAB, MST1, KCNK5, ASPHD1, LHX3, CTSH, H3P6, RP11-344E13.1, FGFR4, LRRC41, ZNF488, CCDC120, ZNF384, DUSP16, GALNT6, NOMO3, CDH3, ENO1, PAX4, C6orf118, CRH, NPNT, GGT7, GALNT2, MB21D2,
PSPH, CCDC8, ITPKC, BPY2DP, TICAM1, CARD10, ERP29, SORCS3, IGLCOR22-2, SLC39A5, EPB41L1, RP11-78F17.3, SPINT1, LCN9, TMEM9, PPARG, ONECUT1, SNX18P7, KDM5B, HRH3, GCHFR, ANXA13, RP4-765C7.2, GLB1, CLSTN3,
BAX, GHRL, CLDN4, P4HB, MVK, NECTIN2, TYRO3, TNFRSF19, NR1H4, ANK1, SMIM3, OS9, COL27A1, PLEKHG3, NOMO2, SNX18P24, TTYH3, TMEM41A, P2RX4, BCL9, AK4, LRRN1, C5, RGS8, RGPD1

Transcription factor: OTX2 (orthodenticle homeobox 2)
